Disease: Orofaciodigital syndrome type 18
Species: Homo sapiens
Database: Orphanet rare diseases and associated genes
Description: A rare developmental disorder of the ciliopathy group characterized by oral anomalies (multiple oral frenula, missing incisors), facial dysmorphism (such as square face with small forehead, upslanting palpebral fissures, and cleft lip, among other features), digital anomalies (brachydactyly, brachymesophalangy, polydactyly), and short stature. Additional reported manifestations include short femoral neck, bilateral cervical ribs, abnormal vertebral bodies, and gracile long bones.
Identifier: ORPHA:508501
Parent terms: is a Orofaciodigital syndrome; is a Ciliopathy

Associated genes (1):
- IFT57 (intraflagellar transport 57): disease-causing germline mutation(s), PMID:27060890
